Haliotis asinina: curated Gene Ontology annotations
Source: UniProt-GOA
Evidence codes: IDA direct assay

extracellular region (cellular component, GO:0005576)
- P86728 (Uncharacterized protein 5): located in, IDA PMID:21050442
- P86732 (Glycine, alanine and asparagine-rich protein): located in, IDA PMID:21050442
- P86737 (Uncharacterized protein 3): located in, IDA PMID:21050442
- P86726 (Uncharacterized protein 7): located in, IDA PMID:21050442
- P86735 (Uncharacterized protein 2): located in, IDA PMID:21050442
- P86729 (Ependymin-related protein 2): located in, IDA PMID:21050442
- Sometsuke (Ependymin-related protein 1): located in, IDA PMID:21050442
- P86725 (Uncharacterized protein 6): located in, IDA PMID:21050442
- P86738 (Uncharacterized protein 4): located in, IDA PMID:21050442
- P86731 (Uncharacterized protein 1): located in, IDA PMID:21050442
- P86727 (Glutamine-rich protein): located in, IDA PMID:21050442
- P86730 (Perlwapin): located in, IDA PMID:21050442
- P86733 (BPTI/Kunitz domain-containing protein): located in, IDA PMID:21050442
- P86736 (Aspartate and glycine-rich protein): located in, IDA PMID:21050442
